Organism: Danio rerio
Source: Gene Ontology annotations
Aspect: molecular function
Evidence codes: IBA biological aspect of ancestor; IEA electronic annotation

Genes annotated directly (2):
- mus81 (MUS81 structure-specific endonuclease subunit): enables, IEA; IBA
- slx1b (structure-specific endonuclease subunit SLX1B): enables, IBA

GO term: crossover junction DNA endonuclease activity
Catalysis of the endonucleolytic cleavage at a junction such as a reciprocal single-stranded crossover between two homologous DNA duplexes (Holliday junction).
Identifier: GO:0008821
Synonyms: crossover junction endodeoxyribonuclease activity; crossover junction endoribonuclease activity; endodeoxyribonuclease RUS activity
Parent terms: is a DNA endonuclease activity, producing 3'-phosphomonoesters
